# CHD-TYPE COMPLEX

Organism: Homo sapiens
Source: Enrichr library COMPARTMENTS Curated 2025
Set type: proteins located in a subcellular compartment
Resource: https://compartments.jensenlab.org/Search

Genes (16):
- CDK2AP1 (cyclin dependent kinase 2 associated protein 1)
- CDK2AP2 (cyclin dependent kinase 2 associated protein 2)
- CHD3 (chromodomain helicase DNA binding protein 3)
- CHD4 (chromodomain helicase DNA binding protein 4)
- CHD6 (chromodomain helicase DNA binding protein 6)
- DPEP2 (dipeptidase 2)
- DPEP3 (dipeptidase 3)
- GATAD2A (GATA zinc finger domain containing 2A)
- GATAD2B (GATA zinc finger domain containing 2B)
- HDAC1 (histone deacetylase 1)
- HDAC2 (histone deacetylase 2)
- MTA1 (metastasis associated 1)
- MTA2 (metastasis associated 1 family member 2)
- MTA3 (metastasis associated 1 family member 3)
- RBBP4 (RB binding protein 4, chromatin remodeling factor)
- RBBP7 (RB binding protein 7, chromatin remodeling factor)
